GOMF_RETINOL_BINDING
Mus musculus, MSigDB 2026.2.Mm, GO molecular function

retinol binding

Exact source: GO:0019841

Members (8):
Adh4, Adh7, Cyp2w1, Lrat, Rbp1, Rbp2, Rbp3, Rbp4
